cytoskeleton-dependent cytokinesis (GO:0061640)
Danio rerio, FishEnrichr library GO Biological Process 2018

Set type: genes annotated to a Gene Ontology biological process

Genes (47):
anln, arl3b, aurkb, cdt1, cep55l, cetn2, cetn4, chmp4ba, fbxo5, kif23, LOC100005038, LOC100331508, nusap1, racgap1, rtkn2, rtknb, sept2, septin10, septin12, septin15, septin3, septin4a, septin5a, septin5b, septin6,
septin7a, septin7b, septin8a, septin8b, septin9a, septin9b, si:ch211-282j17, si:ch211-285c6, si:ch73-170d6, si:dkey-187j14, si:dkey-201l21, si:dkey-40c11, snap25a, spast, unc119a1, unc119b, zgc:162239, zgc:171695, zgc:172065, zgc:172075, zgc:195077, zgc:63587
